I3P (HMDB01498)
Homo sapiens, Enrichr library HMDB Metabolites

Set type: enzymes and proteins linked to a metabolite
Resource: http://www.hmdb.ca/downloads

Genes (19):
INPP5A, INPP5J, INPPL1, IPMK, ITPKA, ITPKB, ITPR1, ITPR2, ITPR3, MINPP1, PLCB1, PLCB2, PLCB3, PLCB4, PLCD3, PLCD4, PLCG1, PLCG2, SKIP
